Organism: Mus musculus
Source: Gene Ontology annotations
Aspect: biological process
Evidence codes: EXP inferred from experiment; IDA direct assay; IEA electronic annotation; IMP mutant phenotype; NAS non-traceable author statement

Genes annotated directly (3):
- Casr (calcium-sensing receptor): involved in, EXP (occurs in glutamatergic synapse; occurs in cerebral cortex) PMID:19005071; EXP (occurs in glutamatergic synapse; occurs in neocortex) PMID:19005071; IDA (occurs in glutamatergic synapse; occurs in cerebral cortex) PMID:19005071; IDA (occurs in glutamatergic synapse; occurs in neocortex) PMID:19005071; 2 more
- Kcnj9 (potassium inwardly-rectifying channel, subfamily J, member 9): involved in, IDA PMID:10956667; IMP PMID:10956667; NAS PMID:10956667
- Rimbp2 (RIMS binding protein 2): involved in, IDA (occurs in calyx of Held) PMID:29967030; IMP (occurs in calyx of Held) PMID:29967030

Genes annotated directly: involved in, IEA (40):
Grik3, Grin1, Grik2, Grin3b, Kcnj3, Kcna4, Kcnmb4, Kcnc1, Grik4, Kcnc2, Gabra5, Gria3, Gabrb2, Kcnma1, Gria4, Kcnj6, Scn1a, Kcna1, Htr3a, Grin2a, Gria1, Gabra3, Scn10a, Gabra1, Grik1,
Gria2, Glra1, Scn2a, Gabra2, Kcnj11, Kcna2, Kcnj8, Kcnh1, Kcnq5, Grik5, Grin2b, Gabrb1, Kcnc4, Gabrr1, Grin2d

GO term: regulation of presynaptic membrane potential
Any process that modulates the potential difference across a presynaptic membrane.
Identifier: GO:0099505
Synonyms: regulation of pre-synaptic membrane potential
Parent terms: is a regulation of membrane potential
